Gene set: TG(20:5(5Z,8Z,11Z,14Z,17Z)/22:4(7Z,10Z,13Z,16Z)/22:5(7Z,10Z,13Z,16Z,19Z))
Species: Homo sapiens
Database: Harmonizome dataset HMDB Metabolites of Enzymes
Link: http://www.hmdb.ca/metabolites/HMDB55770
Set type: metabolite
Association: protein-metabolite associations by manual literature curation
Measurement: association by literature curation

Genes (34):
CPT1B PNLIPRP1 PLB1 LPL APOE APOB DGAT1 LIPG CES1 APOC3 MOGAT1 APOA4 APOA1 MOGAT2 LIPC LIPE PNPLA4 DGAT2 APOA5 CPT1A PNLIP P4HB LIPF PNPLA3 CD36
CEL CPT2 MGLL PNLIPRP2 CETP SLC27A1 MTTP LIPA MOGAT3
